PIN3
Saccharomyces cerevisiae, YeastEnrichr library PPI Hubs BioGRID 2018

Set type: interaction partners of the named gene

Genes (53):
- ABZ1 (4-amino-4-deoxychorismate synthase)
- ACF2 (endo-1,3(4)-beta-glucanase)
- ACT1 (actin)
- ADE5
- AIM3 (Aim3p)
- APP1 (phosphatidate phosphatase APP1)
- ARC15 (Arc15p)
- ARC18 (Arc18p)
- BSP1 (Bsp1p)
- CDC55 (protein phosphatase 2A regulatory subunit CDC55)
- DHH1 (DExD/H-box ATP-dependent RNA helicase DHH1)
- DNF3 (aminophospholipid-translocating P4-type ATPase DNF3)
- FES1 (Hsp70 nucleotide exchange factor FES1)
- GIS1 (histone demethylase GIS1)
- GRS2 (putative glycine--tRNA ligase)
- GYL1 (Gyl1p)
- GYP5 (GTPase-activating protein GYP5)
- HEK2 (Hek2p)
- HMG2 (hydroxymethylglutaryl-CoA reductase (NADPH) HMG2)
- LAS17 (actin-binding protein LAS17)
- LSB1 (Lsb1p)
- MCA1 (Ca(2+)-dependent cysteine protease MCA1)
- MCM6 (MCM DNA helicase complex subunit MCM6)
- MCR1 (cytochrome-b5 reductase)
- MET31 (Met31p)
- MNN9 (mannosyltransferase complex subunit MNN9)
- MRD1 (RNA-binding ribosome biosynthesis protein MRD1)
- NAB2 (mRNA-binding protein NAB2)
- PEX25 (Pex25p)
- PIN3 (Pin3p)
- PKC1 (protein kinase C)
- PRE6 (proteasome core particle subunit alpha 4)
- PSP1 (Psp1p)
- PUF2 (Puf2p)
- RPL3 (60S ribosomal protein uL3 RPL3)
- RRP7 (Rrp7p)
- RSP5 (NEDD4 family E3 ubiquitin-protein ligase)
- SCM3 (Scm3p)
- SUP35 (translation termination factor GTPase eRF3)
- SWC4 (Swc4p)
- THI21 (bifunctional hydroxymethylpyrimidine kinase/phosphomethylpyrimidine kinase)
- THS1 (threonine--tRNA ligase THS1)
- TOM1 (E3 ubiquitin-protein ligase TOM1)
- UBI4 (ubiquitin)
- UBP7 (ubiquitin-specific protease UBP7)
- UFD1 (polyubiquitin-binding protein UFD1)
- ULS1 (translocase ULS1)
- VAS1 (valine--tRNA ligase)
- VTC4 (Vtc4p)
- YAL063C-A (uncharacterized protein)
- YDL159W-A (uncharacterized protein)
- YIL108W (putative metalloendopeptidase)
- ZAP1 (Zap1p)
